Organism: Danio rerio
Source: Alliance of Genome Resources disease annotations
Evidence codes: IEA electronic annotation

Associated genes (1):
- pik3r1 (phosphoinositide-3-kinase, regulatory subunit 1 (alpha)): implicated via orthology, IEA based on PIK3R1 (Hsa), Pik3r1 (Mmu)

Disease: SHORT syndrome
A syndrome of multiple anomalies whose name stands for short stature, hyperextensibility of joints, ocular depression, Rieger anomaly and teething delay which, along with mild intrauterine growth restriction, partial lipodystrophy, delayed bone age, hernias and progeroid appearance, that has material basis in heterozygous mutation in the PIK3R1 gene on chromosome 5q13.
Identifier: DOID:0111454
Synonyms: Aarskog-Ose-Pande syndrome; lipodystrophy-Rieger anomaly-diabetes syndrome; partial lipodystrophy with Rieger anomaly and short stature; Rieger anomaly-partial lipodystrophy syndrome; short stature, hyperextensibility, hernia, ocular depression, rieger anomaly, and teething delay
Parent terms: is a autosomal dominant disease; is a hypercalcemia; is a nephrocalcinosis; is a syndrome; is a Growth Disorders
